fallopian tube cancer
Homo sapiens, Rat Genome Database disease ontology annotations

A female reproductive organ cancer that is located in fallopian tube.

Identifier: DOID:1964
Synonyms: cancer of fallopian tubes; malignant fallopian tube tumor; malignant neoplasm of uterine tube; malignant tumor of fallopian tube; malignant tumor of fallopian tubes; malignant tumour of fallopian tube
Parent terms: is a female reproductive organ cancer; is a Fallopian Tube Neoplasms
Evidence codes: IAGP association of genotype and phenotype

Genes annotated directly (3):
- RAD51C (RAD51 paralog C): IAGP from ClinVar PMID:25741868
- MRE11 (MRE11 double strand break repair nuclease): IAGP from ClinVar PMID:23080121
- MSH6 (mutS homolog 6): IAGP from ClinVar PMID:26845104
